E2F4 (E2F transcription factor 4)
Homo sapiens, ChEA3, Enrichr query co-occurrence library

Content: the 300 genes that most often appear with the factor in gene lists submitted for enrichment analysis

Co-occurring genes (298):
MYC, BHLHE40, NCOA3, E2F1, POLR1B, JUN, HMGA1, EGR1, TFDP1, MRPS7, MRPS12, CEBPB, NR5A1, HOOK2, MYBL2, AURKB, LRIG1, STAT3, CDKN1A, SRMS, MCM7, TCF7L1, ETS1, JUNB, TRIM28,
TRAF3, RELA, ATF4, STAT1, JUND, SMARCA4, PKN1, RRM2, FANCA, HIF1A, SLC25A21, CDK4, CCND1, FOXM1, DDX39A, PRNP, LMNA, ACTB, CDC20, PXDN, DNMT1, FOXO3, FOS, E2F2, RUVBL2,
POLR1G, IRF1, PTBP1, H2AX, SRF, CDT1, MAX, SP1, SLC7A5, TUBB2A, HSPA8, MCM5, EPRS1, DDX21, NUCLEOLIN, NFKB1, PITRM1, PARP1, CCND3, IFRD2, SRCAP, CCNA2, PLK1, CDK1, NOP2,
TFRC, NOL6, HDAC1, SMAD3, PA2G4, E2F3, NOLC1, DNPEP, PRKCSH, YY1, EIF5A, TP53, DDR2, YBX3, HSP90AA1, PSME3, MLF2, CDC25A, HNRNPAB, EP300, PCNA, RANBP1, BRCA1, MCM6, DDOST,
BIRC5, CCNB1, GAPDH, TOMM40, MCM3, TOP2A, CFL1, AKT1, PPRC1, BCL2L1, KHSRP, PDPK1, CCNE1, ARHGDIA, EFNA2, EIF4EBP1, HDGF, YBX1, SHMT2, RAN, EZH2, MT2A, AURKA, PRMT1, NOP56,
MYBBP1A, MAZ, HSPD1, PFN1, ENO1, NPM1, EIF3B, CTDSP2, KCNH4, UBE2C, RUNX1, MTHFD2, MCM4, FEN1, ZYX, HMGB2, RB1, HCFC1, TK1, UHRF1, CDC6, CYC1, HOOK1, ABCB1, GTPBP4,
PSMA7, GNL3, CDK2, TUBB4B, KPNB1, SRSF2, POLR2A, MAP2K3, CALR, FOSL1, NCOR2, ADRM1, HSP90AB1, CTCF, U2AF2, SREBF1, C1QBP, MRTO4, TUBA1B, SSRP1, KLF4, MAT2A, PABPC1, SLC25A39, RUVBL1,
PHB2, FASN, RCC1, BAX, HDAC2, UBTF, SLC3A2, PKM, ATF3, HSPH1, SMARCC1, GNPDA1, PSMC4, CDK6, CCNB2, CSTB, ANP32B, HMGB1, MAD2L1, LRRC59, SET, RCC2, UTP4, SLC2A1, HNRNPU,
LYAR, FSCN1, SNRPB, SLC1A5, LDHA, PML, KPNA2, GRWD1, HNRNPL, EEF2, APEX1, LMNB1, HSPA9, SREBF2, BSG, RRP12, CELSR1, SMAD4, SF3B4, PCBP1, SQSTM1, ATAD3A, CTPS1, GADD45A, CTNNB1,
CCDC86, NUP62, IMPDH2, TCOF1, CREBBP, ZBTB7A, ITM2C, TUBA4A, CHD4, RMRP, ACTN1, LGALS1, XBP1P1, BANF1, STIP1, MYB, EIF1, VIM, RXRA, MCL1, EWSR1, GTF2F1, GDF15, FBL, FUS,
CCT3, XRCC6, ID1, NIP7, CCT5, MSH6, UCK2, HSPB1, FKBP4, DKC1, EIF4G1, CHEK2, NR3C1, HNRNPD, GPX1, BCL6, RPS2, BCL3, ALDOA, MKI67, EIF4A1, ACTG1, CDC25B, RAD23A, CNN2,
PSMC5, NFKB2, FOXO1, NASP, DDIT3, BOP1, RARA, CHERP, NUDC, TPI1, TUBG1, TGFB1, GATAD2A, DUSP12, WDR74, PABPC4, HNRNPA2B1, NFKBIA, EZR, TINAGL1, NSUN2, MYH9, UBE2I
